Disease: Xia-Gibbs syndrome
Species: Xenopus tropicalis
Database: Alliance of Genome Resources disease annotations
Description: An autosomal dominant intellectual developmental disorder that has material basis in an autosomal dominant mutation of the AHDC1 gene on chromosome 1p36.1-p35.3.
Identifier: DOID:0070055
Synonyms: AHDC1-RELATED CONDITION; AHDC1-RELATED DISORDERS; AHDC1-related intellectual disability-obstructive sleep apnea-mild dysmorphism syndrome; autosomal dominant mental retardation 25; MRD25; XIGIS
Parent terms: is a autosomal dominant intellectual developmental disorder; is a syndrome
Evidence codes: IEA electronic annotation

Associated genes (1):
- ahdc1 (AT-hook DNA binding motif containing 1): implicated via orthology, IEA based on AHDC1 (Hsa), Ahdc1 (Mmu)
